Organism: Rattus norvegicus
Source: Gene Ontology annotations
Aspect: biological process
Evidence codes: IEA electronic annotation; ISO sequence orthology; ISS sequence or structural similarity

Genes annotated directly (2):
- Trappc12 (trafficking protein particle complex subunit 12): involved in, IEA; ISO
- Cenpq (centromere protein Q): involved in, ISS; ISO

GO term: positive regulation of protein localization to kinetochore
Any process that activates or increases the frequency, rate or extent of protein localization to kinetochore.
Identifier: GO:1905342
Synonyms: positive regulation of protein localisation to kinetochore; up regulation of protein localisation to kinetochore; up regulation of protein localization to kinetochore; up-regulation of protein localisation to kinetochore; up-regulation of protein localization to kinetochore; upregulation of protein localisation to kinetochore
Parent terms: is a positive regulation of protein localization; is a regulation of protein localization to kinetochore
Regulates: positively regulates protein localization to kinetochore
